Organism: Rattus norvegicus
Source: Alliance of Genome Resources disease annotations
Evidence codes: IEA electronic annotation

Associated genes (1):
- Donson (DNA replication fork stabilization factor DONSON): implicated via orthology, IEA based on DONSON (Hsa)

Disease: Meier-Gorlin syndrome 10
A Meier-Gorlin syndrome that is characterized by intrauterine growth retardation, short stature with proportionate microcephaly, microtia, and absent or hypoplastic patellae and that has material basis in homozygous mutation in the DONSON gene on chromosome 21q22.
Identifier: DOID:0051070
Parent terms: is a autosomal recessive disease; is a Meier-Gorlin syndrome
